Costimulation by the CD28 family
Homo sapiens, Harmonizome dataset Reactome Pathways 2014

Link: http://www.reactome.org/PathwayBrowser/#/R-HSA-388841
Set type: pathway

Genes (71):
CD86, PIK3R3, CD4, HLA-DQB1, PPP2R5B, CD3E, PPP2CB, ICOSLG, HLA-DRA, PPP2R5E, HLA-DPB1, PDPK1, PPP2R1A, PTPN6, LCK, HLA-DRB3, PDCD1, CTLA4, PTPN11, TRIB3, AKT2, CSK, PPP2R1B, GRAP2, AKT1,
PPP2R5A, PIK3CA, LYN, PIK3R1, ICOS, MAP3K14, RAC1, YES1, CD80, CD28, CD247, THEM4, PAK2, GRB2, CD3G, TRBV12-3, HLA-DQA1, TNFRSF14, PDCD1LG2, MTOR, HLA-DRB1, PAK1, MLST8, SRC, AKT3,
HLA-DQA2, MAP3K8, FYN, HLA-DQB2, PPP2R5C, PAK3, HLA-DPA1, TRBC1, VAV1, PPP2CA, PIK3R2, MAPKAP1, BTLA, RICTOR, CD3D, CDC42, HLA-DRB5, PPP2R5D, HLA-DRB4, TRAC, CD274
